Human T-cell leukemia virus type 2
Homo sapiens, Enrichr library Rare Diseases GeneRIF Gene Lists

Set type: genes associated with a disease
Resource: https://www.ncbi.nlm.nih.gov/gene/about-generif

Genes (19):
- NFKB1 (nuclear factor kappa B subunit 1)
- CDKN1A (cyclin dependent kinase inhibitor 1A)
- IL21R (interleukin 21 receptor)
- BCL11B (BCL11 transcription factor B)
- SLC2A1 (solute carrier family 2 member 1)
- IFNA2 (interferon alpha 2)
- IL21 (interleukin 21)
- EIF2AK2 (eukaryotic translation initiation factor 2 alpha kinase 2)
- CCL5 (C-C motif chemokine ligand 5)
- FOXP3 (forkhead box P3)
- CIITA (class II major histocompatibility complex transactivator)
- NRP1 (neuropilin 1)
- MBL2 (mannose binding lectin 2)
- CCL4 (C-C motif chemokine ligand 4)
- TAB2 (TGF-beta activated kinase 1 (MAP3K7) binding protein 2)
- NFKB2 (nuclear factor kappa B subunit 2)
- CCL3L1 (C-C motif chemokine ligand 3 like 1)
- ADAR (adenosine deaminase RNA specific)
- CCL3 (C-C motif chemokine ligand 3)
